Nuclear factor erythroid 2-related factor 2 (Nrf2)
Therapeutic Target Database, successful target

Gene: NFE2L2
Synonyms: Nuclear factor, erythroid derived 2, like 2; NRF2; NFE2-related factor 2; NF-E2-related factor 2; HEBP1
Class: Basic leucine zipper bZIP
Function: Important for the coordinated up-regulation of genes in response to oxidative stress and the regulation of cellular redox conditions. May be involved in the transcriptional activation of genes of the beta-globin cluster by mediating enhancer activity of hypersensitive site 2 of the beta-globin locus control region. Transcription activator that binds to antioxidant response (ARE) elements in the promoter regions of target genes.

Drugs by highest clinical status
Approved: Omaveloxolone (activator)
Phase 2: SFX-01; ABT-RTA-408 (modulator); OT-551 (inhibitor); OT551; CXA10
Phase 1: HPP971
Patented: Benzamide derivative 6 (inhibitor); Benzo[d]oxazole derivative 1 (inhibitor); PMID28454500-Compound-93 (inhibitor); PMID28454500-Compound-92 (inhibitor); 4-(2-cyclohexylethoxy) aniline derivative 3 (inhibitor); Benzo[d]oxazole derivative 2 (inhibitor); Thiazole derivative 3 (inhibitor); Benzamide derivative 5 (inhibitor); Benzo[d]oxazole derivative 3 (inhibitor); Benzo[d]oxazole derivative 4 (inhibitor); 4-(2-cyclohexylethoxy) aniline derivative 2 (inhibitor); PMID28454500-Compound-96 (inhibitor); PMID28454500-Compound-94 (inhibitor); PMID28454500-Compound-91 (inhibitor); 4-(2-cyclohexylethoxy) aniline derivative 1 (inhibitor); PMID28454500-Compound-95 (inhibitor); Thiazole derivative 2 (inhibitor); 4-(2-cyclohexylethoxy) aniline derivative 4 (inhibitor); PMID28454500-Compound-57 (inhibitor); PMID28454500-Compound-8 (activator); Pyrazino[2,1-a]isoquinolin derivative 4 (activator); PMID28454500-Compound-36 (activator); Naphthalene derivative 1 (inhibitor); PMID28454500-Compound-58 (inhibitor); Chalcone derivative 4 (activator); 2-hydroxybenzamide derivative 1 (activator); Vinyl sulfone derivative 1 (activator); Pyrazino[2,1-a]isoquinolin derivative 2 (activator); Diterpenoid derivative 1 (activator); 1-phenyl-1,3,4-triazole derivative 1 (inhibitor); PMID28454500-Compound-13 (activator); 1-phenyl-1,3,4-triazole derivative 2 (inhibitor); PMID28454500-Compound-12 (activator); Pyrazino[2,1-a]isoquinolin derivative 1 (activator); PMID28454500-Compound-41 (activator); Chalcone derivative 2 (activator); PMID28454500-Compound-34 (activator); PMID28454500-Compound-33 (activator); Chalcone derivative 3 (activator); PMID28454500-Compound-50 (activator); 1-phenyl-1,3,4-triazole derivative 3 (inhibitor); PMID28454500-Compound-3 (activator); Pyridyl compound 1 (activator); PMID28454500-Compound-32 (activator); PMID28454500-Compound-60 (inhibitor); PMID28454500-Compound-40 (activator); 3-phenyl propanoic derivative 2 (inhibitor); PMID28454500-Compound-35 (activator); PMID28454500-Compound-49 (activator); PMID28454500-Compound-9 (activator); PMID28454500-Compound-59 (inhibitor); 3-phenyl propanoic derivative 1 (inhibitor); 3-phenyl propanoic derivative 3 (inhibitor); Diterpenoid derivative 2 (activator); PMID28454500-Compound-11 (activator); PMID28454500-Compound-37 (activator); Chalcone derivative 1 (activator); Pyrazino[2,1-a]isoquinolin derivative 3 (activator); 2-hydroxybenzamide derivative 2 (activator); PMID28454500-Compound-10 (activator)
Patented: 1,2,3,4-tetrahydroisoquinoline derivative 1 (inhibitor); Trepenoid derivative 1 (activator)
Preclinical: CAT4001; M102; TFM735
